HCG27 (Homo sapiens): relations recorded in curated interaction databases

HCG27 interacts with HNRNPH1 (BioGRID) [PMID 26760575].